GO term: ATP biosynthetic process
Species: Rattus norvegicus
Database: Gene Ontology annotations
Description: The chemical reactions and pathways resulting in the formation of ATP, adenosine 5'-triphosphate, a universally important coenzyme and enzyme regulator.
Identifier: GO:0006754
Synonyms: ATP anabolism; ATP biosynthesis; ATP formation; ATP synthesis
Parent terms: is a nucleoside triphosphate biosynthetic process; is a purine ribonucleotide biosynthetic process; is a purine ribonucleoside triphosphate biosynthetic process; is a ATP metabolic process
Child terms with annotated genes: AMP phosphorylation (1); proton motive force-driven ATP synthesis (32)
Aspect: biological process
Evidence codes: IBA biological aspect of ancestor; IEA electronic annotation; ISO sequence orthology; ISS sequence or structural similarity

Genes annotated directly (8):
- Ldhc (lactate dehydrogenase C): acts upstream of or within, ISS; ISO
- Tgfb1 (transforming growth factor, beta 1): involved in, ISS; IEA; ISO
- Nudt2 (nudix hydrolase 2): involved in, IBA
- Slc25a13 (solute carrier family 25 member 13): involved in, IEA; ISO
- Atp5f1a (ATP synthase F1 subunit alpha): involved in, IEA; ISO
- Aldoa (aldolase, fructose-bisphosphate A): involved in, ISO
- Atp5f1b (ATP synthase F1 subunit beta): involved in, ISO; ISS PMID:9736690
- Cox11 (cytochrome c oxidase copper chaperone COX11): involved in, IEA; ISO

Genes annotated directly: acts upstream of or within, ISO (5):
Bcl2l13, Cox6b2, Fam3a, Letmd1, Lipa

Further genes annotated to more specific terms (31):
Ak3 Atp5f1c Atp5f1d Atp5f1e Atp5mc1 Atp5mc1l1 Atp5mc2 Atp5mc2l1 Atp5mc2l2 Atp5mc3 Atp5me Atp5mf Atp5mg Atp5mgl3 Atp5pb Atp5pd Atp5pf Atp5po ENSRNOG00000066253 LOC100361879 LOC120094262 LOC120097069 Mims2 mt-Atp6 mt-Atp8
Sdha Sdhb Sdhc Sdhd Stoml2 Taf3
